alcohol dehydrogenase (NADP+) activity
Pseudomonas aeruginosa PAO1, Gene Ontology annotations

Catalysis of the reaction: an alcohol + NADP+ = an aldehyde or ketone + NADPH + H+.

Identifier: GO:0008106
Synonyms: alcohol:NADP dehydrogenase activity; aldehyde reductase (NADPH) activity; NADP-aldehyde reductase activity
Parent terms: is a alcohol dehydrogenase [NAD(P)+] activity
Child terms with annotated genes: carbonyl reductase (NADPH) activity (2)
Aspect: molecular function
Evidence codes: IBA biological aspect of ancestor; IEA electronic annotation

Genes annotated directly (2):
- PA2275 (alcohol dehydrogenase): enables, IEA
- PA2535 (oxidoreductase): enables, IBA

Further genes annotated to more specific terms (2):
PA4079, rmd
